Organism: Bradyrhizobium diazoefficiens USDA 110
Source: iModulonDB, dataset modulome
Method: independent component analysis of an RNA expression compendium
Expression variance explained: 1.39%

Member genes:
- blr0852
- bsr2594
- bsr7036
- bll3228
- bll5299
- blr5774
- blr1670
- bll2595
- blr0851
- bsl2593
- bll5301
- bll3507
- bll8086
- blr3511
- blr1671
- blr3898
- bll5527
- blr6338
- blr1672
- blr6623
- blr7376
- bll5291
- blr0850
- blr4169
- blr4002
- blr4224
- bsr8047
- bll1413
- bll5290
- bll5773
- bsr8061
- bll3883
- blr2577
- bll5679
- bll0507
- blr3523
- blr3091
- blr5827
- blr5305
- bsr0701
- blr1086
- blr3038
- blr7250
- bll1412
- blr2887
- blr2422
- bll0661
- bll1150
- bll5733
- bsl2435
- blr1216
- bll5853
- blr6997
- bll8082
- bll5772
- blr5828
- blr0001
- blr1079
- bll5262
- blr2203
- blr5653
- bll5854
- blr4080
- bll0361
- blr3995
- blr6751
- bll3090
- bll5324
- blr2837
- bll6537
- blr7434
- blr2836
- blr6996
- bll3735
- bsr3996
- bll1467
- bll5852
- blr3092
- blr6843
- blr4333
- blr3093
- bll7017
- blr6750
- blr3963
- blr3513
- bll4697
- blr3952
- blr7881
- blr5289
- bll7057
- bsr3155
- blr7175
- bll5263
- bll5686
- bll5689
- bll0484
- bll7880
- blr7895
- blr5652
- bll4010
- blr6123
- blr5830
- bll5485
- bll0735
- blr5502
- bsl4593
- blr1087
- bll5651
- bll7025
- blr3308
- blr0853
- blr6905
- bll6622
- bll3506
- bll4221
- bll5650
- bll1476
- bll4524
- blr2597
- bll1687
- blr1882
- blr3079
- blr4242
- bll2434
- bll2604
- bsr5526
- bsr4273
- blr3168
- bll8081
- bll6039
- bsl8059
- bll3089
- blr3997
- bll7956
- bll4272
- blr1165
- blr1512
- blr4727
- blr5829
- bll0307
- blr7883
- blr5654
- bll7249
- blr4332
- bll7506
- blr1221
- blr7338
- blr0492
- blr3039
- bll5844
- blr7339
- blr1214
- blr2608
- bll0008
- blr6669
- blr1215
- blr2204
- bll3872
- bsr4726
- bll5043

iModulon: Cell_mobility iModulon
Regulator: Cell_mobility
Function: Cell mobility
Category: Structural components
